Gene list: Canavan disease
Species: Homo sapiens
Database: Enrichr library Rare Diseases AutoRIF Gene Lists
Set type: genes associated with a disease
Resource: https://amp.pharm.mssm.edu/geneshot/

Genes (132):
AATF ABAT ABCA3 ABR ACACA ACR ACSS1 ACSS2 ACY1 ADO AFP AGTPBP1 ALB ALK AMN ASMT ASPA ASPNAT ATP10A BAX BLM BOK BRCA1 BRCA2 CACNA1A
CASP3 CCR7 CD27 CD34 CD4 CD40 CD40LG CDK2 CDKN1A CDKN1B CLC CLCN2 COIL CRB1 CRP CRPPA CYP2D6 DBP DDX52 DMD DUSP14 EGFR ELP1 ERAS FEV
FOLH1 FOXP3 G6PD GABRA6 GABRB3 GAL GALC GAN GBA1 GFAP GGNBP2 GJC2 GSC HAL HEXA HIF1A ICAM1 ICAM3 IL17A IL17C IL22 IL6 IL7 ITCH KCNA1
KCNJ10 KDM6B KY LBP LGI1 LHX1 LIF LRRK2 MAG MAGEL2 MALL MBP MCC MIP MKRN3 MLC1 MOG MOS MSN MTOR MYO7A NAV1 NDN NDUFV1 NES
NOD2 NOTCH3 NPS NTM OLIG1 PAM PDCD1 PDE4B PDF PGD PIGW PLP1 PRKN PTER PTGS2 PTTG1 RAG2 RASGRF1 RB1CC1 REN RHO SCAI SCD SCN1A SLC17A5
SYNRG TADA2A TAT TBX21 TNF VIT ZNHIT3
